# HIVEP2 (HIVEP zinc finger 2)

Organism: Homo sapiens
Source: TFLink, small-scale evidence

Targets (7):
- HLA-E (major histocompatibility complex, class I, E): inferred by curator [TRRUST]; PMID 1409593, 29087512
- HLA-C (major histocompatibility complex, class I, C): inferred by curator [TRRUST]; PMID 1409593, 29087512
- HLA-G (major histocompatibility complex, class I, G): inferred by curator [TRRUST]; PMID 1409593, 29087512
- HLA-B (major histocompatibility complex, class I, B): inferred by curator [TRRUST]; PMID 1409593, 29087512
- HLA-A (major histocompatibility complex, class I, A): inferred by curator [TRRUST]; PMID 1409593, 29087512
- MYC (MYC proto-oncogene, bHLH transcription factor): inferred by curator [FANTOM4_via_DoRothEA]; PMID 10828444, 20211142
- HLA-F (major histocompatibility complex, class I, F): inferred by curator [TRRUST]; PMID 1409593, 29087512
